# MST1R (macrophage stimulating 1 receptor)

Organism: Homo sapiens
Source: KEA3, Cheng.PPI library
Content: binding partners compiled by Cheng and colleagues

Interacting proteins (28):
- HSPA8 (heat shock protein family A (Hsp70) member 8)
- YWHAQ (tyrosine 3-monooxygenase/tryptophan 5-monooxygenase activation protein theta)
- PLXNB3 (plexin B3)
- MST1 (macrophage stimulating 1)
- YWHAB (tyrosine 3-monooxygenase/tryptophan 5-monooxygenase activation protein beta)
- JAK2 (Janus kinase 2)
- YWHAH (tyrosine 3-monooxygenase/tryptophan 5-monooxygenase activation protein eta)
- STUB1 (STIP1 homology and U-box containing protein 1)
- EPOR (erythropoietin receptor)
- HSP90AA1 (heat shock protein 90 alpha family class A member 1)
- HYAL2 (hyaluronidase 2)
- GNB1 (G protein subunit beta 1)
- PIK3R1 (phosphoinositide-3-kinase regulatory subunit 1)
- YWHAZ (tyrosine 3-monooxygenase/tryptophan 5-monooxygenase activation protein zeta)
- FURIN (furin, paired basic amino acid cleaving enzyme)
- GAB1 (GRB2 associated binding protein 1)
- YES1 (YES proto-oncogene 1, Src family tyrosine kinase)
- CBL (Cbl proto-oncogene)
- PLCG1 (phospholipase C gamma 1)
- SRC (SRC proto-oncogene, non-receptor tyrosine kinase)
- YWHAE (tyrosine 3-monooxygenase/tryptophan 5-monooxygenase activation protein epsilon)
- SFN (stratifin)
- SHC1 (SHC adaptor protein 1)
- AKT1 (AKT serine/threonine kinase 1)
- RELA (RELA proto-oncogene, NF-kB subunit)
- GRB2 (growth factor receptor bound protein 2)
- PLXNB2 (plexin B2)
- PLXNB1 (plexin B1)
